Relations of Homo sapiens GREB1L in curated interaction databases, through Pathway Commons

GREB1L interacts with APEX1 (BioGRID) [PMID 28986522]; BRCA2 (BioGRID) [PMID 27433848]; CEP192 (IntAct) [PMID 35709258]; CLP1 (BioGRID) [PMID 33961781]; ESR1 (IntAct/BioGRID) [PMID 23403292, 31527615, 33731348]; LYPD4 (IntAct/BioGRID) [PMID 28514442, 33961781]; MOV10 (BioGRID) [PMID 22658674]; NEK4 (IntAct/BioGRID) [PMID 25798074]; NXF1 (BioGRID) [PMID 22658674]; PNKD (BioGRID) [PMID 33961781]; RPL4 (IntAct/BioGRID) [PMID 30021884]; TSEN2 (IntAct/BioGRID) [PMID 28514442, 33961781]; TTC9C (BioGRID) [PMID 33961781]; VIRMA (BioGRID) [PMID 29507755].